Gene set: Microdeletion 15q11.2
Species: Homo sapiens
Database: Enrichr library Rare Diseases AutoRIF Gene Lists
Set type: genes associated with a disease
Resource: https://amp.pharm.mssm.edu/geneshot/

Genes (28):
ACTR2, APP, ATP10A, CA2, CDKL5, CYFIP1, FMR1, GABRA5, GABRB3, GABRG3, HERC2, MAGEL2, MBD5, MECP2, MKRN3, NDN, NIPA1, NIPA2, OCA2, POLE, RAB3GAP1, SNRPN, SOX5, SRI, TUBGCP5,
UBE3A, WASF1, ZRANB3
